# UBE2V2

Organism: Homo sapiens
Source: miEAA, miRTarBase mature

microRNAs (74):
hsa-miR-512-3p, hsa-miR-106b-5p, hsa-miR-6778-3p, hsa-miR-4321, hsa-miR-302d-3p, hsa-miR-302c-5p, hsa-miR-5589-5p, hsa-miR-6501-5p, hsa-miR-520c-3p, hsa-miR-3154, hsa-miR-302c-3p, hsa-miR-129-5p, hsa-miR-1267, hsa-miR-6787-3p, hsa-miR-186-3p, hsa-miR-431-5p, hsa-miR-20a-5p, hsa-miR-519d-3p, hsa-miR-20b-5p, hsa-miR-924, hsa-miR-520b-3p, hsa-miR-302e, hsa-miR-143-3p, hsa-miR-4294, hsa-miR-499a-5p,
hsa-miR-8055, hsa-miR-4534, hsa-miR-17-5p, hsa-miR-526b-3p, hsa-miR-520h, hsa-miR-208b-3p, hsa-miR-520a-3p, hsa-miR-3617-5p, hsa-miR-8082, hsa-miR-150-5p, hsa-miR-3143, hsa-miR-5089-5p, hsa-miR-340-3p, hsa-miR-4731-5p, hsa-miR-1289, hsa-miR-653-5p, hsa-miR-6506-5p, hsa-miR-4770, hsa-miR-641, hsa-miR-367-5p, hsa-miR-372-3p, hsa-miR-5691, hsa-miR-215-5p, hsa-miR-520g-3p, hsa-miR-6088,
hsa-miR-520d-3p, hsa-miR-619-5p, hsa-miR-4304, hsa-miR-106a-5p, hsa-miR-6827-3p, hsa-miR-302a-3p, hsa-miR-6869-5p, hsa-miR-192-5p, hsa-miR-302b-3p, hsa-miR-208a-3p, hsa-miR-4423-5p, hsa-let-7e-5p, hsa-miR-26b-5p, hsa-miR-744-3p, hsa-miR-373-3p, hsa-miR-6514-5p, hsa-miR-3658, hsa-miR-3198, hsa-miR-4708-5p, hsa-miR-3194-3p, hsa-miR-4309, hsa-miR-6805-3p, hsa-miR-93-5p, hsa-miR-520e-3p
